MHC class 1 deficiency
Homo sapiens, Enrichr library Rare Diseases AutoRIF Gene Lists

Set type: genes associated with a disease
Resource: https://amp.pharm.mssm.edu/geneshot/

Genes (119):
TG, IL10, CSF3R, RFX5, PTPN6, RAE1, EPCAM, KLRG1, CD28, CYBB, GFAP, IL21R, C5, RAG1, C4B, CD44, HFE, JAK2, CD14, RFXAP, HLA-DQB1, PTPN11, ULBP2, IL13, CD1D,
FOXP3, CIITA, FYN, CD80, KLRD1, HMOX1, CTLA4, CTSL, LCK, PSMB10, C2, STAT6, HMGB1, C4A, IL21, CD68, RAG2, CD69, MOG, TEC, APCS, MYD88, AIRE, C3, TLR3,
B2M, BCR, CX3CR1, SRC, MICB, CR1, CD86, IL17C, CCR5, CD40, TCF7, TGFB1, THY1, CD74, ERAP1, TLR4, HLA-A, HLA-B, NOS2, TAP1, HLA-DMA, SOCS1, FASLG, FLT3, MUC1,
IRF1, HLA-E, IFI30, FAS, CD5, SPPL2A, CASP1, APC, IL18, MICA, KLRK1, DYSF, APOE, PDCD1, HLA-DRB1, CD4, CD2, RFXANK, PSME1, CD274, BCL2L1, CD34, C6, DNMT1, PSME2,
HLA-DRA, ICAM1, NLRC5, TLR2, TBX21, TNF, XBP1, STAT1, HLA-C, GPI, TAP2, CCR7, VDR, SYK, CD24, HLA-DMB, KLRC2, CD244, IL15
